neurodevelopmental disorder with ataxic gait, absent speech, and decreased cortical white matter
Xenopus laevis, Alliance of Genome Resources disease annotations

An autosomal dominant intellectual developmental disorder characterized by severely delayed psychomotor development apparent from infancy including delayed and difficulty walking, intellectual disability, and absent speech; decreased cortical white matter often with other brain anomalies; and variable additional features including hip dysplasia, tapering fingers, and seizures that has material basis in heterozygous mutation in the RAB11B gene on chromosome 19p13.

Identifier: DOID:0070753
Synonyms: NDAGSCW; RAB11B-RELATED CONDITION
Parent terms: is a autosomal dominant intellectual developmental disorder; is a Leukoencephalopathies
Evidence codes: IEA electronic annotation

Associated genes (4):
- rab11b.L (RAB11B, member RAS oncogene family gene 1 L homeolog): implicated via orthology, IEA based on RAB11B (Hsa)
- rab11b.2.L (RAB11B, member RAS oncogene family, gene 2 L homeolog): implicated via orthology, IEA based on RAB11B (Hsa)
- rab11b.2.S (RAB11B, member RAS oncogene family, gene 2 S homeolog): implicated via orthology, IEA based on RAB11B (Hsa)
- rab11b.S (RAB11B, member RAS oncogene family gene 1 S homeolog): implicated via orthology, IEA based on RAB11B (Hsa)
